# RMRPP2

Organism: Homo sapiens
Source: miEAA, NPInter mature

microRNAs (4):
hsa-miR-361-3p, hsa-miR-501-3p, hsa-miR-502-5p, hsa-miR-665
